Organism: Homo sapiens
Source: Rat Genome Database disease ontology annotations
Evidence codes: IAGP association of genotype and phenotype; ISS sequence or structural similarity

Genes annotated directly (1):
- LRP4 (LDL receptor related protein 4): IAGP from OMIM; IAGP from ClinVar PMID:16199547; IAGP from ClinVar PMID:17576681; 5 more

Disease: sclerosteosis 2
A sclerosteosis that has material basis in heterozygous or homozygous mutation in the LRP4 gene on chromosome 11p11.
Identifier: DOID:0060757
Synonyms: SOST2
Parent terms: is a autosomal dominant disease; is a autosomal recessive disease; is a sclerosteosis
